Disease: Muscular Dystrophy-Dystroglycanopathy (Congenital with Brain and Eye Anomalies) Type A, 1
Species: Homo sapiens
Database: DisGeNET, all sources
UMLS: C4284790
Class: Disease or Syndrome

Score 0.3 or more (14):
POMT1, FKTN, POMT2, FKRP, DAG1, LARGE1, RXYLT1, B4GAT1, GMPPB, POMGNT1, POMK, POMGNT2, B3GALNT2, CRPPA
